# anaerobic growth: increased

Organism: Candida albicans SC5314
Source: Candida Genome Database phenotype annotations

Growth in the absence of oxygen.

Genes whose perturbation gives this phenotype (1):
- UPC2 (Upc2p): overexpression, heterozygous diploid, classical genetics PMID:15855491
